Organism: Homo sapiens
Source: Biocyc, Enrichment Map gene sets

Genes (2):
- CBS (cystathionine beta-synthase)
- CTH (cystathionine gamma-lyase)

Pathway: L-cysteine biosynthesis III (from L-homocysteine)
Identifier: HOMOCYSDEGR-PWY
